# Ccdc157

Organism: Mus musculus
Source: miEAA, miRTarBase mature

microRNAs (16):
- mmu-miR-1929-5p
- mmu-miR-199a-3p
- mmu-miR-3082-5p
- mmu-miR-5135
- mmu-miR-1839-5p
- mmu-miR-199b-3p
- mmu-miR-804
- mmu-miR-490-3p
- mmu-miR-376c-3p
- mmu-miR-709
- mmu-miR-1927
- mmu-miR-298-5p
- mmu-miR-3089-5p
- mmu-miR-1195
- mmu-miR-5123
- mmu-miR-139-5p
